Cellular roles of Anthrax toxin
Mus musculus, NCI-Nature Pathway Interaction Database, Enrichment Map gene sets

Note: members projected from human orthologs

Genes (17):
Map2k6, Map2k3, Mapk3, Antxr1, Il1b, Tnf, Mapk1, Nlrp1a, Il18, Antxr2, Pgr, Map2k2, Vcam1, Map2k4, Map2k1, Casp1, Map2k7
